Organism: Mus musculus
Source: Alliance of Genome Resources disease annotations
Evidence codes: IEA electronic annotation

Associated genes (14):
- Ifna1 (interferon alpha 1): implicated via orthology, IEA based on IFNA1 (Hsa), IFNA17 (Hsa)
- Ifna11 (interferon alpha 11): implicated via orthology, IEA based on IFNA1 (Hsa), IFNA17 (Hsa)
- Ifna12 (interferon alpha 12): implicated via orthology, IEA based on IFNA1 (Hsa), IFNA17 (Hsa)
- Ifna13 (interferon alpha 13): implicated via orthology, IEA based on IFNA1 (Hsa), IFNA17 (Hsa)
- Ifna14 (interferon alpha 14): implicated via orthology, IEA based on IFNA1 (Hsa), IFNA17 (Hsa)
- Ifna15 (interferon alpha 15): implicated via orthology, IEA based on IFNA1 (Hsa), IFNA17 (Hsa)
- Ifna16 (interferon alpha 16): implicated via orthology, IEA based on IFNA1 (Hsa), IFNA17 (Hsa)
- Ifna2 (interferon alpha 2): implicated via orthology, IEA based on IFNA1 (Hsa), IFNA17 (Hsa)
- Ifna4 (interferon alpha 4): implicated via orthology, IEA based on IFNA1 (Hsa), IFNA17 (Hsa)
- Ifna5 (interferon alpha 5): implicated via orthology, IEA based on IFNA1 (Hsa), IFNA17 (Hsa)
- Ifna6 (interferon alpha 6): implicated via orthology, IEA based on IFNA1 (Hsa), IFNA17 (Hsa)
- Ifna7 (interferon alpha 7): implicated via orthology, IEA based on IFNA1 (Hsa), IFNA17 (Hsa)
- Ifna9 (interferon alpha 9): implicated via orthology, IEA based on IFNA1 (Hsa), IFNA17 (Hsa)
- Ifnab (interferon alpha B): implicated via orthology, IEA based on IFNA1 (Hsa), IFNA17 (Hsa)

Disease: Crimean-Congo hemorrhagic fever
A viral infectious disease that is a hemorrhagic fever, has material basis in Crimean-Congo haemorrhagic fever virus (Orthonairovirus haemorrhagiae), which is transmitted by Hyalomma ticks. The infection has symptom headache, has symptom high fever, has symptom back pain, has symptom joint pain, has symptom stomach pain, has symptom vomiting, has symptom red eyes, has symptom flushed face, has symptom red throat, has symptom petechiae (red spots) on the palate, has symptom jaundice, has symptom nosebleeds, and has symptom blood in the feces and urine.
Identifier: DOID:12287
Synonyms: CHF Congo virus; Congo virus infection; Congo Virus Infections; Crimean hemorrhagic fever
Parent terms: is a Tick-Borne Diseases; is a Bunyaviridae Infections; is a Viral Hemorrhagic Fevers
